Compound: WAY-385569
Species: Homo sapiens
Database: Probes & Drugs

Targets (4):
- RORC (RAR related orphan receptor C): biochemical pActivity 4.95
- MAPT (microtubule associated protein tau): biochemical pActivity 4.6
- MAPK1 (mitogen-activated protein kinase 1): biochemical pActivity 4.5
- FBXO3 (F-box protein 3): biochemical pActivity 5.0
